Gene set: stat3induced
Species: Homo sapiens
Database: Harmonizome dataset GeneRIF Biological Term Annotations
Set type: biological term
Association: gene-biological term associations from literature-supported statements describing functions of genes
Measurement: association by literature curation

Genes (8):
RECK, TWIST1, IL6R, PTK2B, STAT3, ZEB1, CDH1, NDUFA13
